Transcription factor: Chd1 (Chromodomain-helicase-DNA-binding protein 1)
Species: Drosophila melanogaster
Database: TransmiR v3, ChIP-seq

Level 1: binding at a predicted promoter (40):
- dme-bantam
- dme-mir-10
- dme-mir-10404
- dme-mir-14
- dme-mir-184
- dme-mir-2281
- dme-mir-2489
- dme-mir-2493
- dme-mir-252
- dme-mir-275
- dme-mir-276a
- dme-mir-277
- dme-mir-278
- dme-mir-279
- dme-mir-282
- dme-mir-303
- dme-mir-305
- dme-mir-308
- dme-mir-33
- dme-mir-34
- dme-mir-3642
- dme-mir-4913
- dme-mir-4914
- dme-mir-4949
- dme-mir-4951
- dme-mir-4953
- dme-mir-4956
- dme-mir-4960
- dme-mir-4962
- dme-mir-4967
- dme-mir-4972
- dme-mir-4981
- dme-mir-4983
- dme-mir-4984
- dme-mir-4985
- dme-mir-8
- dme-mir-967
- dme-mir-982
- dme-mir-986
- dme-mir-996
